TCF4
Homo sapiens, Harmonizome dataset Pathway Commons Protein-Protein Interactions

transcription factor 4. This gene encodes transcription factor 4, a basic helix-loop-helix transcription factor. The encoded protein recognizes an Ephrussi-box ('E-box') binding site ('CANNTG') - a motif first identified in immunoglobulin enhancers. This gene is broadly expressed, and may play an important role in nervous system development. Defects in this gene are a cause of Pitt-Hopkins syndrome. Multiple alternatively spliced transcript variants that encode different proteins have been described. [provided by RefSeq, Aug 2011] (NCBI Entrez Gene Database, 6925)

Link: http://www.ncbi.nlm.nih.gov/gene/6925
Set type: interacting protein
Association: protein-protein associations from low-throughput or high-throughput protein-protein interaction data
Measurement: association by data aggregation

Genes (91):
- BAZ1B (bromodomain adjacent to zinc finger domain 1B)
- ACTL6A (actin like 6A)
- YAF2 (YY1 associated factor 2)
- SMARCE1 (SWI/SNF related BAF chromatin remodeling complex subunit E1)
- SUPT16H (SPT16 homolog, facilitates chromatin remodeling subunit)
- CTBP1 (C-terminal binding protein 1)
- MSC (musculin)
- TAL1 (TAL bHLH transcription factor 1, erythroid differentiation factor)
- XRCC6 (X-ray repair cross complementing 6)
- FUS (FUS DNA/RNA binding protein)
- TRIM33 (tripartite motif containing 33)
- PBRM1 (polybromo 1)
- CDC73 (cell division cycle 73)
- USP4 (ubiquitin specific peptidase 4)
- TAL2 (TAL bHLH transcription factor 2)
- NR4A1 (nuclear receptor subfamily 4 group A member 1)
- BAZ2A (bromodomain adjacent to zinc finger domain 2A)
- RNF14 (ring finger protein 14)
- MVP (major vault protein)
- KMT5A (lysine methyltransferase 5A)
- UBE2I (ubiquitin conjugating enzyme E2 I)
- CBX8 (chromobox 8)
- SUMO1 (small ubiquitin like modifier 1)
- DGCR6 (DiGeorge syndrome critical region gene 6)
- RUNX1 (RUNX family transcription factor 1)
- CTNNB1 (catenin beta 1)
- ERBB2 (erb-b2 receptor tyrosine kinase 2)
- CBFA2T2 (CBFA2/RUNX1 partner transcriptional co-repressor 2)
- SMARCA2 (SWI/SNF related BAF chromatin remodeling complex subunit ATPase 2)
- JUN (Jun proto-oncogene, AP-1 transcription factor subunit)
- ID1 (inhibitor of DNA binding 1)
- TSPOAP1 (TSPO associated protein 1)
- AR (androgen receptor)
- ID3 (inhibitor of DNA binding 3)
- DOT1L (DOT1 like histone lysine methyltransferase)
- UBC (ubiquitin C)
- TDP1 (tyrosyl-DNA phosphodiesterase 1)
- TCF12 (transcription factor 12)
- MLLT10 (MLLT10 histone lysine methyltransferase DOT1L cofactor)
- SKIL (SKI like proto-oncogene)
- SMAD7 (SMAD family member 7)
- SAP30 (Sin3A associated protein 30)
- SSBP4 (single stranded DNA binding protein 4)
- SSRP1 (structure specific recognition protein 1)
- SMAD4 (SMAD family member 4)
- ID2 (inhibitor of DNA binding 2)
- NEUROD1 (neuronal differentiation 1)
- PIAS4 (protein inhibitor of activated STAT 4)
- RSF1 (remodeling and spacing factor 1)
- JUP (junction plakoglobin)
- CBFA2T3 (CBFA2/RUNX1 partner transcriptional co-repressor 3)
- PML (PML nuclear body scaffold)
- HIC1 (HIC ZBTB transcriptional repressor 1)
- TOP2A (DNA topoisomerase II alpha)
- SMARCA4 (SWI/SNF related BAF chromatin remodeling complex subunit ATPase 4)
- HBP1 (HMG-box transcription factor 1)
- LDB1 (LIM domain binding 1)
- CHD4 (chromodomain helicase DNA binding protein 4)
- GSK3B (glycogen synthase kinase 3 beta)
- RUVBL1 (RuvB like AAA ATPase 1)
- PRKN (parkin RBR E3 ubiquitin protein ligase)
- SSBP3 (single stranded DNA binding protein 3)
- RUNX1T1 (RUNX1 partner transcriptional co-repressor 1)
- ASCL3 (achaete-scute family bHLH transcription factor 3)
- BCL9 (BCL9 transcription coactivator)
- CBX3 (chromobox 3)
- GTF3C5 (general transcription factor IIIC subunit 5)
- ASCL1 (achaete-scute family bHLH transcription factor 1)
- XRCC5 (X-ray repair cross complementing 5)
- MYOD1 (myogenic differentiation 1)
- CBX1 (chromobox 1)
- SMARCA5 (SNF2 related chromatin remodeling ATPase 5)
- PRKAB2 (protein kinase AMP-activated non-catalytic subunit beta 2)
- TCF21 (transcription factor 21)
- PARP1 (poly(ADP-ribose) polymerase 1)
- MBD3 (methyl-CpG binding domain protein 3)
- TLE1 (TLE family member 1, transcriptional corepressor)
- FERMT2 (FERM domain containing kindlin 2)
- SMAD2 (SMAD family member 2)
- CALM1 (calmodulin 1)
- LYL1 (LYL1 basic helix-loop-helix family member)
- EP300 (EP300 lysine acetyltransferase)
- MEN1 (menin 1)
- LEF1 (lymphoid enhancer binding factor 1)
- YEATS4 (YEATS domain containing 4)
- RNF138 (ring finger protein 138)
- SSBP2 (single stranded DNA binding protein 2)
- EGR1 (early growth response 1)
- TCF3 (transcription factor 3)
- DAXX (death domain associated protein)
- ID4 (inhibitor of DNA binding 4)
